Bovine coronavirus Mebus: curated Gene Ontology annotations
Source: UniProt-GOA
Evidence codes: IDA direct assay; IMP mutant phenotype; IPI physical interaction; ISS sequence or structural similarity

cysteine-type deubiquitinase activity (molecular function, GO:0004843)
- 1a (Replicase polyprotein 1a): enables, ISS

host cell surface receptor binding (molecular function, GO:0046789)
- HE (Hemagglutinin-esterase): enables, IDA PMID:18550812; enables, IMP PMID:18550812

identical protein binding (molecular function, GO:0042802)
- HE: enables, IDA PMID:18550812

methyltransferase cap1 activity (molecular function, GO:0004483)
- rep (Replicase polyprotein 1ab): enables, ISS

protein binding (molecular function, GO:0005515)
- N (Nucleoprotein): enables, IPI with UniProtKB:P11940-1 PMID:30209168

protein homodimerization activity (molecular function, GO:0042803)
- HE: enables, IDA PMID:18550812

sialate O-acetylesterase activity (molecular function, GO:0001681)
- HE: enables, IDA PMID:18550812

signaling receptor binding (molecular function, GO:0005102)
- HE: enables, IDA PMID:18550812

host cell cytoplasm (cellular component, GO:0030430)
- rep: located in, ISS

negative regulation of immune system process (biological process, GO:0002683)
- HE: involved in, IDA PMID:18550812

receptor-mediated virion attachment to host cell (biological process, GO:0046813)
- HE: involved in, IDA PMID:18550812
